positive regulation of arachidonate secretion
Canis lupus familiaris, Gene Ontology annotations

Any process that increases the rate, frequency, or extent of arachidonic acid secretion, the controlled release of arachidonic acid from a cell or a tissue.

Identifier: GO:0090238
Synonyms: positive regulation of arachidonic acid secretion
Parent terms: is a positive regulation of icosanoid secretion; is a regulation of arachidonate secretion
Regulates: positively regulates arachidonate secretion
Aspect: biological process
Evidence codes: IEA electronic annotation

Genes annotated directly: involved in, IEA (4):
MIF, PLA2G10, PLA2R1, AVPR1B
